MCM8 (Homo sapiens): relations recorded in MSigDB transcription factor motif sets

MCM8 has its expression controlled by E2F1; E2F4; ELK1; HIF1A; IRF2; MYC; MYCN; RB1; TFDP1; TFDP2.